Abnormal trabecular bone morphology
Homo sapiens, Human Phenotype Ontology gene annotations

Abnormal structure or form of trabecular bone.

Identifier: HP:0100671
Synonyms: Abnormal shape of spongy bone; Abnormality of bone trabeculation
Parent terms: is a Abnormal bone structure
Child terms with annotated genes: Sparse bone trabeculae (5); Coarse metaphyseal trabecularization (25)

Genes with this phenotype in their diseases (6):
- RECQL4 (RecQ like helicase 4): Rothmund-Thomson syndrome type 2 (ORPHA:221016, occasional)
- TNFRSF11A (TNF receptor superfamily member 11a): autosomal recessive osteopetrosis 7 (OMIM:612301)
- DMP1 (dentin matrix acidic phosphoprotein 1): Autosomal recessive hypophosphatemic rickets (ORPHA:289176, very frequent)
- ANAPC1 (anaphase promoting complex subunit 1): Rothmund-Thomson syndrome type 1 (ORPHA:221008, occasional)
- ENPP1 (ectonucleotide pyrophosphatase/phosphodiesterase 1): Autosomal recessive hypophosphatemic rickets (ORPHA:289176, very frequent)
- PTH1R (parathyroid hormone 1 receptor): Eiken syndrome (ORPHA:79106, frequent)

Further genes annotated to more specific terms (28):
TNFRSF11B, PARN, NOTCH2, SLC34A3, NOP10, TRPV4, TERC, TERT, VDR, AXIN1, CTC1, CYP2R1, DKC1, TYMS, NPM1, SLC29A3, CLCN5, CTNNB1, CYP27B1, WRAP53, ACD, PLCB3, TCIRG1, TINF2, RTEL1,
USB1, NHP2, AMER1
